Compound: Ethylene dimethacrylate
Species: Homo sapiens
Database: DSigDB
Evidence: text mining of abstracts

Genes named with it (118):
- ACIN1 (apoptotic chromatin condensation inducer 1): PMID 23424016, 22098934, 20155740, 23592237, 23423834, 22216433
- LYZ (lysozyme): PMID 22818205, 22961890, 19967777, 20178690, 22606703, 21536304
- SLC25A20 (solute carrier family 25 member 20): PMID 24852943, 23517470, 20223260, 21561745, 24750772
- VWF (von Willebrand factor): PMID 24113327, 21083419, 20586613, 22903929, 24171344
- SOX9 (SRY-box transcription factor 9): PMID 24840616, 23289669, 23337703, 22095699, 21742067, 21546080
- MMP9 (matrix metallopeptidase 9): PMID 24525729, 24525729, 24255999, 24333901, 24333901, 23117748
- AKR1B1 (aldo-keto reductase family 1 member B): PMID 24779589, 22370121, 23163580, 22902533, 22957009, 24043629
- VEGFA (vascular endothelial growth factor A): PMID 22322198, 23864483, 21711840, 20337036, 22133349, 21704737
- NELFCD (negative elongation factor complex member C/D): PMID 24070571, 24574270, 21708196, 21945255, 22507968
- CSF2 (colony stimulating factor 2): PMID 21181543, 22652468, 21076828, 19645538, 22655697, 20367373
- MSC (musculin): PMID 22684531, 21983923, 20197126, 23083953, 22459193, 21603146
- ALB (albumin): PMID 24780169, 21910423, 24503293, 24990502, 23756049, 20823504
- GLUD1 (glutamate dehydrogenase 1): PMID 21733762, 22056082, 24475934, 23303212, 20384299
- COL9A2 (collagen type IX alpha 2 chain): PMID 23337703, 20229514, 19622399, 24268246, 22095699, 22095699
- NES (nestin): PMID 22812236, 20210584, 22307554, 24142904, 20649030, 21505979
- ROCK1 (Rho associated coiled-coil containing protein kinase 1): PMID 24439400, 21806925, 23184781, 19653302, 22446029, 23258227
- TUBE1 (tubulin epsilon 1): PMID 21428377, 23010124, 20210584, 23863454, 23916821, 22834730
- SLC25A16 (solute carrier family 25 member 16): PMID 19994842, 22612428, 22920324, 19967777, 20373804, 20429653
- TNF (tumor necrosis factor): PMID 21142122, 22386484, 20128009, 19782393, 23509890, 23853114
- CYCS (cytochrome c, somatic): PMID 24716876, 21889423, 24005005, 21659008, 23114928, 24103307
- PLG (plasminogen): PMID 21247629, 20609472, 20496905, 20933268, 21907251, 22943886
- VIM (vimentin): PMID 23015540, 23863454, 23364545, 22808079, 21955995
- SLC22A3 (solute carrier family 22 member 3): PMID 24248365, 21171706, 24529627, 23694902, 24188453, 24462354
- CFB (complement factor B): PMID 23925458, 24458786, 24611271, 21931656, 24876336, 24410306
- EGF (epidermal growth factor): PMID 22133349, 21550655, 20406255, 22429860, 20938544, 23594070
- RUNX2 (RUNX family transcription factor 2): PMID 22760917, 24070211, 21757229, 21126165, 23468218, 22590609
- IL2 (interleukin 2): PMID 22342597, 22342597, 23971054, 22507968, 23517589
- HBA1 (hemoglobin subunit alpha 1): PMID 21144582, 22955563, 22941227, 21083419, 20608785, 20408765
- CCN2 (cellular communication network factor 2): PMID 20644242, 24623048, 22808079, 22808079, 21955995, 23581542
- DSC2 (desmocollin 2): PMID 20666519, 23755657, 24821672, 21536112, 21255482, 22945315
- IGF1 (insulin like growth factor 1): PMID 24982152, 24395494, 22784835, 24345287, 24345287
- IGFBP1 (insulin like growth factor binding protein 1): PMID 23093979, 25047629, 25047629, 21604492, 20851201, 21833681
- ASRGL1 (asparaginase and isoaspartyl peptidase 1): PMID 24070211, 23834314, 20337030, 21757229, 23242882, 21742067
- CASP3 (caspase 3): PMID 20436969, 22693043, 23673405, 23673405, 23328125, 24902740
- TWNK (twinkle mtDNA helicase): PMID 20417965, 23615691, 24728760, 21413708, 21778732, 24647364
- LTF (lactotransferrin): PMID 22388670, 20663279, 23564739, 21602733, 22355245, 21457463
- MMP1 (matrix metallopeptidase 1): PMID 20079572, 22743110, 22734649, 22734649, 21268242, 24712441
- PYCARD (PYD and CARD domain containing): PMID 24709793, 22746668, 24331712, 23350662, 24305376
- PPARG (peroxisome proliferator activated receptor gamma): PMID 21937106, 23184776, 21617793, 22800542, 21711840, 24768062
- SCARNA5 (small Cajal body-specific RNA 5): PMID 22535508, 24355810, 24531400, 24712441, 23827186
- BBS9 (Bardet-Biedl syndrome 9): PMID 21641454, 22704478, 22840226, 24840449, 22030157, 24356222
- GCK (glucokinase): PMID 22474344, 20959907, 21291203, 22543116, 22543116
- MMD (monocyte to macrophage differentiation associated): PMID 24988884, 24205583, 22966547, 21564320, 24205646
- SLC7A1 (solute carrier family 7 member 1): PMID 23955874, 22066462, 23319520, 24055882, 23726229, 22027296
- EGFR (epidermal growth factor receptor): PMID 20729058, 22814332, 22814332, 23624904, 20064265, 21606592
- PVALB (parvalbumin): PMID 24090741, 24005005, 20549973, 21873762, 20708077, 21130815
- PHETA1 (PH domain containing endocytic trafficking adaptor 1): PMID 22684227, 20590132, 24701136, 19747965, 24982870, 22759642
- CYREN (cell cycle regulator of NHEJ): PMID 21501097, 23225358, 23336502, 23333011, 21538634, 21939700
- USO1 (USO1 vesicle transport factor): PMID 22167875, 20573315, 21704139, 20839794, 24799171, 24457223
- TM7SF2 (transmembrane 7 superfamily member 2): PMID 21617793, 20870284, 23686375, 23686375, 22155066, 20540095
- GFAP (glial fibrillary acidic protein): PMID 22306021, 20210584, 24142904, 23916821, 20649030, 23702616
- FLT4 (fms related receptor tyrosine kinase 4): PMID 21807407, 20662011, 22835677, 23987389, 21913315, 24590160
- RALGDS (ral guanine nucleotide dissociation stimulator): PMID 20213214, 21548066, 22077993, 22961935, 23770139, 23520029
- NOC2L (NOC2 like nucleolar associated transcriptional repressor): PMID 24123218, 22629930, 21508493, 24130077, 22549512, 21476588
- RASGRF1 (Ras protein specific guanine nucleotide releasing factor 1): PMID 23093979, 24115025, 24395494, 20372002, 20153045, 21671960
- POTEF (POTE ankyrin domain family member F): PMID 23987431, 23290467, 24550267, 24857499, 21658756, 22407522
- NAA10 (N-alpha-acetyltransferase 10, NatA catalytic subunit): PMID 20626233, 21954325, 24652594, 22871098, 20638069, 24647223
- GTF2A1L (general transcription factor IIA subunit 1 like): PMID 20502949, 24993067, 24965950, 23886008, 23834314, 21863803
- MMRN1 (multimerin 1): PMID 22042743, 24804539, 23542870, 25097913, 22789723, 23295403
- IL10 (interleukin 10): PMID 23933333, 22361099, 23454034, 23483440, 23564555, 21708196
- DSG3 (desmoglein 3): PMID 22016033, 22938764, 21783131, 22498279, 23210621, 21870379
- CSPG4 (chondroitin sulfate proteoglycan 4): PMID 22456004, 21327764, 20692354, 24793656, 21858004, 21347817
- INS (insulin): PMID 19968567, 22506765, 20336763, 24815151, 20234906, 20036310
- LCN1 (lipocalin 1): PMID 22426138, 22426138, 24321351, 24321351, 23441110
- GJA1 (gap junction protein alpha 1): PMID 21800912, 21112626, 23152776, 20537702, 21744185, 24769114
- MAPK3 (mitogen-activated protein kinase 3): PMID 22262729, 22312306, 20206988, 24268246, 22615857
- COL2A1 (collagen type II alpha 1 chain): PMID 23041783, 23638053, 21087199, 21294960, 22519755, 21955995
- BMP2 (bone morphogenetic protein 2): PMID 23832813, 21190246, 23906513, 22980542, 21648062, 23392969
- AWAT2 (acyl-CoA wax alcohol acyltransferase 2): PMID 24358962, 19969467, 19969467, 22474297, 22474297, 20020503
- FGF13 (fibroblast growth factor 13): PMID 19482309, 19680989, 19851836, 19851836, 19766245, 20425118
- KDR (kinase insert domain receptor): PMID 24773176, 24652615, 24332391, 24332391, 21567519, 21567519
- IL3 (interleukin 3): PMID 20659765, 21526262, 22473677, 21610168, 23958779
- CYLD (CYLD lysine 63 deubiquitinase): PMID 21999929, 20510589, 22147507, 21619638, 22818024, 21776688
- CDT1 (chromatin licensing and DNA replication factor 1): PMID 22712588, 19618264, 24698520, 24447463, 24447463
- CD34 (CD34 molecule): PMID 21144582, 20626235, 22223475, 20684984, 24171344
- HBB (hemoglobin subunit beta): PMID 20480063, 21431118, 22852860, 24347535, 20617383
- RHO (rhodopsin): PMID 22953745, 22560669, 23713422, 22614946, 20107168, 23522992
- DYM (dymeclin): PMID 24304216, 23886898, 22515272, 24028767, 19897239
- HLA-DMA (major histocompatibility complex, class II, DM alpha): PMID 21043996, 24100520, 24070140, 24779576, 24596039
- CSF3 (colony stimulating factor 3): PMID 24829581, 24829581, 21192837, 21242812, 21242812, 20626235
- IL6 (interleukin 6): PMID 21504052, 22386484, 21999289, 21555151, 20153045, 22407522
- CD44 (CD44 molecule (IN blood group)): PMID 22858046, 23498215, 21590872, 23527117, 22559074, 23832678
- CDH2 (cadherin 2): PMID 21112626, 24651553, 24073251, 24773064, 23828859, 24388815
- TNPO1 (transportin 1): PMID 22104214, 20227869, 22953837, 20968283, 22707060, 21411381
- TBX1 (T-box transcription factor 1): PMID 22498279, 24708962, 24250265, 24601865, 23142139, 21262259
- CXXC1 (CXXC finger protein 1): PMID 22760917, 24115596, 20089608, 21315118, 23632809, 23157379
- TRAPPC9 (trafficking protein particle complex subunit 9): PMID 22606703, 22496104, 21728365, 22945383, 21733762, 23744741
- TYR (tyrosinase): PMID 21374563, 21482316, 20852777, 20496867, 24790432, 23303212
- MPO (myeloperoxidase): PMID 23259935, 23886705, 23668961, 23399119, 23199985, 19569213
- LDHA (lactate dehydrogenase A): PMID 21186099, 23173910, 24471815, 24970167, 20088704, 24950176
- PLAU (plasminogen activator, urokinase): PMID 20497162, 23916821, 21254391, 24054846, 24054846, 24646140
- CXCL12 (C-X-C motif chemokine ligand 12): PMID 21508321, 19995484, 22483246, 20219655, 24969636, 24004291
- THY1 (Thy-1 cell surface antigen): PMID 23291491, 23567942, 23498215, 24090441, 23292571, 22404228
- NHS (NHS actin remodeling regulator): PMID 23758982, 23055097, 22852860, 22370121, 22223475, 20121075
- ARTN (artemin): PMID 24352035, 24596339, 24433883, 24528743, 22510446, 22510446
- ALYREF (Aly/REF export factor): PMID 22770525, 22613056, 22414137, 23395920, 19818883, 22906609
- CEACAM1 (CEA cell adhesion molecule 1): PMID 23906513, 23879621, 21566857, 24138222, 24004291, 24070211
- ENG (endoglin): PMID 23755728, 23562089, 23292571, 24231133, 22404228, 24028767
- MMP13 (matrix metallopeptidase 13): PMID 22480213, 22433567, 20171933, 22429869, 21914215, 23250670
- BDNF-AS (BDNF antisense RNA): PMID 21112628, 20136524, 21441993, 23545152, 21254391, 21537876
- PRSS3 (serine protease 3): PMID 22326339, 22727404, 22243285, 20496905, 24449609, 22056082
- CFD (complement factor D): PMID 21761057, 23893547, 22865503, 24129754, 22868158, 22868158
- NGF (nerve growth factor): PMID 22677691, 22038654, 22001869, 22022558, 20136524, 21441993
- KRT7 (keratin 7): PMID 21345717, 21989724, 21602732, 21423066, 24721637, 22227912
- COL1A2 (collagen type I alpha 2 chain): PMID 20171933, 20680346, 23311625, 24704451, 21955995
- HMMR (hyaluronan mediated motility receptor): PMID 22559074, 23832678, 23832678, 23166824, 23733927
- DNER (delta/notch like EGF repeat containing): PMID 20188902, 23035481, 23335426, 24128085, 22935376, 22405302
- F9 (coagulation factor IX): PMID 23715375, 21509949, 24914451, 25070332, 24138007, 22727404
- TIMM8A (translocase of inner mitochondrial membrane 8A): PMID 20064568, 22529899, 19614546, 24610743, 21721116, 23845228
- F8 (coagulation factor VIII): PMID 24205583, 21800912, 22254940, 24268266, 22966547, 23275084
- FN1 (fibronectin 1): PMID 24123995, 21604678, 22374788, 24274760, 23426280, 23103154
- IGLL1 (immunoglobulin lambda like polypeptide 1): PMID 20145542, 23640777, 23327105, 24113327, 23190713
- MID1 (midline 1): PMID 21091340, 20570346, 23468218, 23571151, 21548844, 23197406
- VCL (vinculin): PMID 23291491, 23567942, 24550267, 21337520, 24028767, 23581542
- MMP2 (matrix metallopeptidase 2): PMID 20158218, 22440150, 22535508, 22535508, 23369048, 21193068
- PLXNA3 (plexin A3): PMID 23522992, 22788857, 22360779, 23815070, 23676493
- BMP4 (bone morphogenetic protein 4): PMID 22617742, 24335526, 24662725, 24462354, 23801500, 24055525
- SPARC (secreted protein acidic and cysteine rich): PMID 21353764, 20680346, 24720878, 21955995, 23880267
